CXCL17 (Homo sapiens): relations recorded in curated interaction databases

CXCL17 interacts with CCL13 (IntAct/BioGRID) [PMID 28381538]; CCL17 (IntAct) [PMID 28381538]; CCL2 (IntAct/BioGRID) [PMID 28381538]; CCL20 (IntAct/BioGRID) [PMID 28381538]; CCL21 (IntAct/BioGRID) [PMID 28381538]; CCL25 (IntAct/BioGRID) [PMID 28381538]; CCL26 (IntAct/BioGRID) [PMID 28381538]; CCL28 (IntAct/BioGRID) [PMID 28381538]; CCL5 (IntAct/BioGRID) [PMID 28381538]; CCL8 (IntAct/BioGRID) [PMID 28381538]; CXCL10 (IntAct/BioGRID) [PMID 28381538]; CXCL12 (IntAct/BioGRID) [PMID 28381538]; CXCL14 (IntAct/BioGRID) [PMID 28381538]; CXCL9 (IntAct/BioGRID) [PMID 28381538]; PF4 (IntAct/BioGRID) [PMID 28381538]; XCL1 (IntAct/BioGRID) [PMID 28381538]; XCL2 (IntAct/BioGRID) [PMID 28381538].